# PMC3573729-nl3042917 Si 005.xlsx-OWY Overlap With ANOVA-WEINBERG OCT4 TARGETS POU5F1

Organism: Homo sapiens
Source: Enrichr library Rummagene transcription factors
Set type: gene sets mined from supplementary tables of open-access papers
Resource: https://rummagene.com/

Genes (11):
- DUSP6 (dual specificity phosphatase 6)
- GNG10 (G protein subunit gamma 10)
- LHPP (phospholysine phosphohistidine inorganic pyrophosphate phosphatase)
- MAN2C1 (mannosidase alpha class 2C member 1)
- MAP3K3 (mitogen-activated protein kinase kinase kinase 3)
- PCLAF (PCNA clamp associated factor)
- PNISR (PNN interacting serine and arginine rich protein)
- SKIL (SKI like proto-oncogene)
- SORBS1 (sorbin and SH3 domain containing 1)
- TRPS1 (transcriptional repressor GATA binding 1)
- ZDHHC6 (zDHHC palmitoyltransferase 6)

Study: PMC3573729
